Organism: Mus musculus
Source: Enrichr library KOMP2 Mouse Phenotypes 2022
Set type: genes associated with a phenotype
Resource: https://www.mousephenotype.org/

Genes (19):
- Abhd3 (abhydrolase domain containing 3)
- Acot12 (acyl-CoA thioesterase 12)
- Alpk3 (alpha-kinase 3)
- Cav1 (caveolin 1, caveolae protein)
- Clec9a (C-type lectin domain family 9, member a)
- Dsg2 (desmoglein 2)
- Fbxo10 (F-box protein 10)
- Hilpda (hypoxia inducible lipid droplet associated)
- Ints6l (integrator complex subunit 6 like)
- Kcng2 (potassium voltage-gated channel, subfamily G, member 2)
- Ncam2 (neural cell adhesion molecule 2)
- Ndrg4 (N-myc downstream regulated gene 4)
- Nxn (nucleoredoxin)
- Pcdh20 (protocadherin 20)
- Sh3tc1 (SH3 domain and tetratricopeptide repeats 1)
- Tmprss2 (transmembrane protease, serine 2)
- Ufm1 (ubiquitin-fold modifier 1)
- Wsb2 (WD repeat and SOCS box-containing 2)
- Pex1 (peroxisomal biogenesis factor 1)

Set: Decreased Cardiac Muscle Contractility (MP:0005140)
